# Cancer stem cell, Lung, Lung Cancer

Organism: Mus musculus
Source: CellMarker 2.0
Tissue: Lung
Condition: Lung Cancer

Marker genes (8):
- Bmi1 (Bmi1 proto-oncogene, polycomb ring finger): experiment (PMID 21124918)
- c-Myc: experiment (PMID 29228576)
- Cd34 (CD34 antigen): experiment (PMID 21124918)
- Cd44 (CD44 antigen): experiment (PMID 21124918)
- Klf4 (Kruppel-like transcription factor 4 (gut)): experiment (PMID 29228576)
- Pou5f1 (POU domain, class 5, transcription factor 1): reported as Oct4; experiment (PMID 21124918, 29228576)
- Prom1 (prominin 1): experiment (PMID 31268606)
- Sox2 (SRY (sex determining region Y)-box 2): experiment (PMID 29228576)

Papers: Non-small cell lung cancer cells expressing CD44 are enriched for stem cell-like properties. PloS one 2010 (PMID 21124918) | Comparison of tumor biology of two distinct cell sub-populations in lung cancer stem cells. Oncotarget 2017 (PMID 29228576) | RASSF1A controls tissue stiffness and cancer stem-like cells in lung adenocarcinoma. The EMBO journal 2019 (PMID 31268606)
